Organism: Rattus norvegicus
Source: Rat Genome Database disease ontology annotations
Evidence codes: ISO sequence orthology

Genes annotated directly (1):
- Pmp2 (peripheral myelin protein 2): ISO from OMIM; ISO from ClinVar PMID:25741868

Disease: Charcot-Marie-Tooth disease type 1G
A Charcot-Marie-Tooth disease type 1 characterized by distal muscle weakness and atrophy with onset in the first or second decade of life that has material basis in heterozygous mutation in the PMP2 gene on chromosome 8q21.13.
Identifier: DOID:0111560
Synonyms: Charcot-Marie-Tooth disease, demyelinating, type 1G; Charcot-Marie-Tooth Disease Type IG; CMT1G; PMP2-related Charcot-Marie-Tooth disease type 1; PMP2-related Charcot-Marie-Tooth neuropathy type 1; PMP2-related CMT1
Parent terms: is a Charcot-Marie-Tooth disease type 1; is a autosomal dominant disease
